Organism: Rattus norvegicus
Source: Alliance of Genome Resources disease annotations
Evidence codes: IEA electronic annotation

Associated genes (3):
- Mospd4 (motile sperm domain containing 4): implicated via orthology, IEA based on SCS2 (Sce), SCS22 (Sce), Vap33 (Dme)
- Vapa (VAMP associated protein A): implicated via orthology, IEA based on SCS2 (Sce), SCS22 (Sce), Vap33 (Dme)
- Vapb (VAMP associated protein B and C): implicated via orthology, IEA based on SCS2 (Sce), SCS22 (Sce), VAPB (Hsa), Vap33 (Dme)

Disease: amyotrophic lateral sclerosis type 8
An amyotrophic lateral sclerosis that has material basis in mutation in the VAPB gene on chromosome 20.
Identifier: DOID:0050752
Synonyms: ALS8; amyotrophic lateral sclerosis 8
Parent terms: is a amyotrophic lateral sclerosis
